# 7-dehydrocholesterol reductase activity

Organism: Xenopus tropicalis
Source: Gene Ontology annotations
Aspect: molecular function
Evidence codes: IBA biological aspect of ancestor; IEA electronic annotation

Catalysis of the reaction: cholesterol + NADP+ = 7-dehydrocholesterol + H+ + NADPH.

Genes annotated directly (1):
- dhcr7 (7-dehydrocholesterol reductase): enables, IEA; IBA

Identifier: GO:0047598
Parent terms: is a oxidoreductase activity, acting on the CH-CH group of donors, NAD or NADP as acceptor
